microRNA set: JUNB
Species: Homo sapiens
Database: miEAA, TransmiR Transcription factors precursor

microRNAs (72):
hsa-let-7a-2, hsa-mir-100, hsa-mir-10396a, hsa-mir-10399, hsa-mir-10526, hsa-mir-11401, hsa-mir-1200, hsa-mir-1207, hsa-mir-1208, hsa-mir-12119, hsa-mir-12136, hsa-mir-125b-1, hsa-mir-126, hsa-mir-135b, hsa-mir-155, hsa-mir-1910, hsa-mir-194-1, hsa-mir-21, hsa-mir-215, hsa-mir-216a, hsa-mir-3176, hsa-mir-3180-2, hsa-mir-3183, hsa-mir-3194, hsa-mir-320b-2,
hsa-mir-339, hsa-mir-3614, hsa-mir-3648-2, hsa-mir-3650, hsa-mir-3675, hsa-mir-3926-1, hsa-mir-3926-2, hsa-mir-4252, hsa-mir-4284, hsa-mir-4289, hsa-mir-4435-1, hsa-mir-4435-2, hsa-mir-4439, hsa-mir-4485, hsa-mir-4499, hsa-mir-4511, hsa-mir-4645, hsa-mir-4733, hsa-mir-4748, hsa-mir-4804, hsa-mir-4999, hsa-mir-5191, hsa-mir-548s, hsa-mir-548u, hsa-mir-5587,
hsa-mir-583, hsa-mir-584, hsa-mir-604, hsa-mir-6079, hsa-mir-6132, hsa-mir-619, hsa-mir-661, hsa-mir-6759, hsa-mir-6782, hsa-mir-6794, hsa-mir-6817, hsa-mir-6829, hsa-mir-6843, hsa-mir-6875, hsa-mir-6876, hsa-mir-6886, hsa-mir-711, hsa-mir-7160, hsa-mir-7849, hsa-mir-7850, hsa-mir-936, hsa-mir-938
